sphinganine-1-phosphate aldolase activity
Canis lupus familiaris, Gene Ontology annotations

Catalysis of the reaction: sphinganine 1-phosphate = phosphoethanolamine + palmitaldehyde.

Identifier: GO:0008117
Parent terms: is a aldehyde-lyase activity
Aspect: molecular function
Evidence codes: IBA biological aspect of ancestor; IEA electronic annotation

Genes annotated directly (1):
- SGPL1 (sphingosine-1-phosphate lyase 1): enables, IEA; IBA
